Organism: Rattus norvegicus
Source: miEAA, GO Annotations indirect mature

microRNAs (5):
rno-miR-181a-5p, rno-miR-30a-5p, rno-miR-30b-5p, rno-miR-30c-5p, rno-miR-34a-5p

microRNA set: regulation of DNA damage response, signal transduction by p53 class mediator (GO:0043516)
